Phenotype: decreased actin filament severing
Species: Schizosaccharomyces pombe
Database: PomBase single-locus phenotype annotations
Description: A cell phenotype observed in the vegetative growth phase of the life cycle in which actin filament severing is decreased. Actin filament severing is the process in which an actin filament is broken down into smaller filaments.
Identifier: FYPO:0006307
Synonyms: decreased actin filament severing during vegetative growth; decreased F-actin severing; reduced actin filament severing
Parent terms: is a abnormal actin filament-based process

Genes whose perturbation gives this phenotype (1):
- adf1 (cofilin): adf1-M3 (amino_acid_mutation, Not assayed or wild type, microscopy) PMID:22024167; adf1-M2 (amino_acid_mutation, Not assayed or wild type, microscopy) PMID:22024167
